# Renal agenesis bilateral

Organism: Homo sapiens
Source: Enrichr library Rare Diseases GeneRIF Gene Lists
Set type: genes associated with a disease
Resource: https://www.ncbi.nlm.nih.gov/gene/about-generif

Genes (13):
WT1, GREB1, FOXC2, PAX2, FANCB, RET, GDNF, CFTR, DEL22Q11.2, FREM1, ADGRG2, ITGA8, GFRA1
